Organism: Drosophila melanogaster
Source: FlyBase phenotype annotations (phenotypic class, or the anatomical structure affected)

Genes whose perturbation gives this phenotype (2):
- Fas3 (Fasciclin 3): Fas3<Mhc.PC> PMID:9374410; Fas3<E25> PMID:9374410
- Tig (Tiggrin): Tig<x> PMID:9521906

Phenotype: muscle cell of abdominal 4 ventral longitudinal muscle 3
Any muscle cell (FBbt:00005074) that is part of some abdominal 4 ventral longitudinal muscle 3 (FBbt:00058615).
Identifier: FBbt:00000804
Synonyms: A4 VL3 cell
Parent terms: is a muscle cell of A1-7 ventral longitudinal muscle 3; is a abdominal 4 ventral longitudinal muscle cell; part of abdominal 4 ventral longitudinal muscle 3
